GO term: mitotic actomyosin contractile ring maturation
Species: Nakaseomyces glabratus CBS 138
Database: Gene Ontology annotations
Description: The cellular process in which the mitotic contractile ring cytokinetic ring attains its fully functional state.
Identifier: GO:1902406
Parent terms: is a actomyosin contractile ring maturation; is a mitotic cell cycle process; part of mitotic cytokinesis
Aspect: biological process
Evidence codes: IEA electronic annotation

Genes annotated directly (1):
- CAGL0I09064g: acts upstream of or within, IEA
